# positive regulation of branching involved in lung morphogenesis

Organism: Homo sapiens
Source: miEAA, miRPathDB GO Biological process mature

microRNAs (1):
hsa-miR-181a-5p
